# PD148566

Organism: Homo sapiens
Source: Probes & Drugs

Targets (8):
- NPC1 (NPC intracellular cholesterol transporter 1): biochemical pActivity 6.25
- PDLIM7 (PDZ and LIM domain 7): cellular pActivity 4.54
- PHKA2 (phosphorylase kinase regulatory subunit alpha 2): biochemical pActivity 4.5
- PKM (pyruvate kinase M1/2): biochemical pActivity 4.75
- RAB9A (RAB9A, member RAS oncogene family): biochemical pActivity 6.95
- RORC (RAR related orphan receptor C): biochemical pActivity 4.82
- SMN1 (survival of motor neuron 1, telomeric): biochemical pActivity 5.6
- TP53 (tumor protein p53): biochemical pActivity 5.15
